# IFN-gamma

Organism: Homo sapiens
Source: Institute of Bioinformatics, Enrichment Map gene sets

Genes (22):
IRF8 CRKL PLCG2 MAPK11 IRF1 RAF1 STAT3 JAK1 CEBPB PRKCQ MAPK3 MAPK8 IFNGR1 STAT1 SPI1 EGFR CBL CRK MAPK1 HOXA10 IRF2 MAPK14
